# protein kinase regulator activity

Organism: Mus musculus
Source: Gene Ontology annotations
Aspect: molecular function
Evidence codes: IBA biological aspect of ancestor; IDA direct assay; IEA electronic annotation; IMP mutant phenotype; ISO sequence orthology; ISS sequence or structural similarity

Modulates the activity of a protein kinase, an enzyme which phosphorylates a protein.

Genes annotated directly (17):
- Ankrd54 (ankyrin repeat domain 54): enables, IDA (occurs in erythroid progenitor cell) PMID:19064729; IBA
- Apc (APC, WNT signaling pathway regulator): enables, ISS; ISO
- Atg13 (autophagy related 13): enables, IBA
- Cdc37 (cell division cycle 37): contributes to, IDA (has input Ulk1) PMID:21855797
- Csnk2b (casein kinase 2, beta polypeptide): enables, IEA; IBA
- Gcn1 (GCN1 activator of EIF2AK4): enables, IBA; ISO
- Hsp90ab1 (heat shock protein 90 alpha (cytosolic), class B member 1): contributes to, IMP PMID:21855797
- Kidins220 (kinase D-interacting substrate 220): enables, IBA; ISO
- Map3k20 (mitogen-activated protein kinase kinase kinase 20): enables, ISO
- Prkag1 (protein kinase, AMP-activated, gamma 1 non-catalytic subunit): enables, ISS; IBA; IEA; ISO
- Prkag2 (protein kinase, AMP-activated, gamma 2 non-catalytic subunit): enables, ISS; IBA; ISO
- Prkag3 (protein kinase, AMP-activated, gamma 3 non-catalytic subunit): enables, ISS; IBA; IEA; ISO
- Prr5 (proline rich 5 (renal)): enables, IBA
- Prr5l (proline rich 5 like): enables, IBA
- Rac2 (Rac family small GTPase 2): enables, IMP PMID:10843388
- Rgcc (regulator of cell cycle): enables, IEA; ISO
- Ttn (titin): enables, ISO

Complexes and other annotated entities (1):
- HSP90B-CDC37 chaperone complex: enables, IMP PMID:21855797

Further genes annotated to more specific terms (254):
Abi1 Abl1 Acsl1 Adipoq Afap1l2 Agap2 Agrn Ahsg Ajuba Akt1 Akt1s1 Alk Alkal1 Alkal2 Als2 Angpt4 Ankle2 Ankrd42 Areg Atad3a Axin1 Bmp2 Bmp4 Bmp7 Btc
Cab39 Cab39l Calm1 Calm2 Calm3 Camk2n1 Camk2n2 Casp3 Cav1 Ccdc88a Ccl5 Ccna1 Ccna2 Ccnb1 Ccnb2 Ccnb3 Ccnc Ccnd1 Ccnd2 Ccnd3 Ccne1 Ccne2 Ccnf Ccng1 Ccng2
Ccnh Ccni Ccnj Ccnjl Ccnk Ccnl1 Ccnl2 Ccno Ccnq Ccnt1 Ccnt2 Ccny Ccnyl1 Cd24a Cd40lg Cdk5r1 Cdk5r2 Cdkn1a Cdkn1b Cdkn1c Cdkn2a Cdkn2b Cdkn2c Cdkn2d Cep43
Cib1 Cimap3 Cit Cks1b Cks1brt Cks2 Cnot12 Cnppd1 Dab2ip Daxx Dazap2 Dbf4 Ddx3x Dele1 Deptor Dgkq Dnajc3 Dus2 Dusp19 Dusp22 Dusp3 Efnb2 Egf Egfr Elp3
Elp4 Epo Erbb3 Ercc6 Ereg Etaa1 Fam20a Fermt2 Fgf13 Gdf2 Ghr Ghrl Gprc5a Gprc5b Gprc5c Gprc5d Grem1 Grm5 Gskip Gstp1 Hbegf Hexim1 Hexim2 Hmgb1 Hspa5
Hspb1 Htr2a Htra2 Hyal2 Ibtk Igf1 Igf2 Igtp Il6st Inca1 Inka1 Inka2 Insr Iqgap1 Irgm1 Irgm2 Itprip Kat2b Lgals9 Lrp6 Ltf Ltk Macroh2a1 Map2k1 Map2k2
Map3k12 Map3k13 Mapk8ip2 Mapre3 Mbip Mlst8 Mnat1 Mob1a Mob1b Mob2 Mob3a Mob3b Mob3c Mstn Mt3 Mtcp1 Nbn Nck1 Nckap1l Nek9 Ngf Nolc1 Nos2 Npm1 Nrg1
P2rx7 Pak1ip1 Pak2 Parp16 Parp6 Parp8 Parva Pde8a Pik3ca Pim1 Pja2 Pkia Pkib Pkig Ppef2 Ppp5c Prex1 Prex2 Prkar1a Prkar1b Prkar2a Prkar2b Prkcd Prkch Prkra
Prkrip1 Ptprb Ptprc Qars1 Rab13 Rack1 Rad50 Rasip1 Rheb Rhebl1 Rictor Rplp1 Rplp1rt Rptor Samd15 Sap30bp Sav1 Sh3bp5 Slc27a1 Smcr8 Smo Socs3 Spdya Spred1 Spred2
Spry1 Spry2 Spry3 Spry4 Stap1 Stk11 Strada Stradb Tab1 Taok1 Tcl1 Tcl1b1 Tcl1b2 Tcl1b3 Tcl1b4 Tcl1b5 Tesk1 Tex24 Tgfb1 Tom1l1 Topbp1 Tpx2 Trib1 Trib3 Tsacc
Vegfa Wnk1 Wnt11 Ywhab

Identifier: GO:0019887
Parent terms: is a kinase regulator activity
Child terms with annotated genes: protein kinase inhibitor activity (87); cAMP-dependent protein kinase regulator activity (12); phosphorylase kinase regulator activity (3); calcium-dependent protein kinase regulator activity (4); cyclin-dependent protein kinase regulator activity (49); protein kinase activator activity (155)
